# USF2 (upstream transcription factor 2, c-fos interacting) (part 1 of 4)

Organism: Homo sapiens
Source: TFLink, small- and large-scale evidence

Targets (13276):
A1BG, AAAS, AACS, AADAT, AAGAB, AAK1, AAMDC, AAMP, AANAT, AAR2, AARS1, AARS2, AARSD1, AASDH, AASDHPPT, AASS, AATF, ABAT, ABCA1, ABCA12, ABCA2, ABCA3, ABCA4, ABCA5, ABCA7,
ABCB10, ABCB4, ABCB6, ABCB8, ABCB9, ABCC1, ABCC10, ABCC11, ABCC12, ABCC2, ABCC3, ABCC4, ABCC5, ABCC8, ABCD3, ABCD4, ABCE1, ABCF1, ABCF2, ABCF3, ABCG1, ABCG2, ABCG4, ABHD1, ABHD10,
ABHD11, ABHD12, ABHD13, ABHD14A, ABHD14A-ACY1, ABHD14B, ABHD16A, ABHD17A, ABHD17B, ABHD17C, ABHD18, ABHD2, ABHD3, ABHD4, ABHD5, ABHD6, ABHD8, ABI1, ABI2, ABITRAM, ABL1, ABL2, ABLIM1, ABLIM2, ABLIM3,
ABR, ABRACL, ABRAXAS1, ABRAXAS2, ABT1, ABTB1, ABTB2, ABTB3, ACAA1, ACAA2, ACACA, ACACB, ACAD10, ACAD11, ACAD8, ACAD9, ACADL, ACADM, ACADS, ACADSB, ACADVL, ACAP2, ACAP3, ACAT1, ACAT2,
ACBD3, ACBD4, ACBD5, ACBD6, ACCS, ACCSL, ACD, ACE, ACE2, ACER2, ACER3, ACHE, ACIN1, ACKR1, ACKR2, ACLY, ACO1, ACO2, ACOT11, ACOT13, ACOT6, ACOT7, ACOT8, ACOT9, ACOX1,
ACOX3, ACOXL, ACP1, ACP2, ACP5, ACP6, ACP7, ACRBP, ACSF2, ACSF3, ACSL1, ACSL3, ACSL4, ACSL6, ACSM1, ACSS1, ACSS2, ACSS3, ACTB, ACTBL2, ACTG1, ACTL6A, ACTL6B, ACTL8, ACTL9,
ACTMAP, ACTN1, ACTN2, ACTN3, ACTN4, ACTR10, ACTR1A, ACTR1B, ACTR2, ACTR3, ACTR3B, ACTR5, ACTR6, ACTR8, ACVR1, ACVR1B, ACVR2A, ACVR2B, ACVRL1, ACY1, ACY3, ACYP1, ACYP2, ADAD1, ADAD2,
ADAM10, ADAM11, ADAM15, ADAM17, ADAM19, ADAM22, ADAM8, ADAM9, ADAMTS1, ADAMTS10, ADAMTS13, ADAMTS17, ADAMTS18, ADAMTS19, ADAMTS3, ADAMTS6, ADAMTSL3, ADAMTSL4, ADAMTSL5, ADAP1, ADAP2, ADAR, ADAT1, ADAT2, ADAT3,
ADCK1, ADCK2, ADCK5, ADCY1, ADCY10, ADCY3, ADCY4, ADCY7, ADCY8, ADCYAP1, ADD1, ADD2, ADD3, ADGRA3, ADGRB2, ADGRB3, ADGRD1, ADGRE1, ADGRE2, ADGRE3, ADGRE5, ADGRF3, ADGRG1, ADGRG3, ADGRG4,
ADGRG6, ADGRG7, ADGRV1, ADH1B, ADH5, ADHFE1, ADI1, ADIPOR1, ADIPOR2, ADIRF, ADISSP, ADK, ADM, ADM2, ADNP, ADNP2, ADO, ADORA1, ADORA2A, ADORA2B, ADPGK, ADPRH, ADPRHL1, ADPRM, ADPRS,
ADRA1D, ADRA2A, ADRA2B, ADRA2C, ADRM1, ADSL, ADSS1, ADSS2, ADTRP, AEBP2, AEN, AFAP1, AFDN, AFF1, AFF3, AFF4, AFG1L, AFG2A, AFG2B, AFG3L2, AFMID, AFP, AFTPH, AGA, AGAP1,
AGAP2, AGAP3, AGAP4, AGBL2, AGBL3, AGBL5, AGFG1, AGFG2, AGGF1, AGK, AGL, AGMAT, AGO1, AGO2, AGO3, AGO4, AGPAT1, AGPAT2, AGPAT3, AGPAT4, AGPAT5, AGPS, AGRN, AGRP, AGT,
AGTPBP1, AGTRAP, AGXT, AGXT2, AHCTF1, AHCY, AHCYL1, AHCYL2, AHDC1, AHI1, AHNAK, AHNAK2, AHR, AHRR, AHSA1, AHSA2P, AIDA, AIF1L, AIFM1, AIFM2, AIG1, AIMP1, AIMP2, AIP, AIPL1,
AIRE, AIRIM, AJUBA, AK2, AK3, AK4, AK5, AK6, AK7, AK9, AKAP1, AKAP10, AKAP11, AKAP12, AKAP13, AKAP17A, AKAP19, AKAP3, AKAP5, AKAP6, AKAP8, AKAP8L, AKAP9, AKIP1, AKIRIN1,
AKIRIN2, AKNA, AKR1A1, AKR1B1, AKR1D1, AKR1E2, AKR7A2, AKR7L, AKT1, AKT1S1, AKT2, AKT3, AKTIP, ALAD, ALAS1, ALAS2, ALB, ALCAM, ALDH16A1, ALDH18A1, ALDH1A2, ALDH1B1, ALDH1L1, ALDH1L2, ALDH2,
ALDH3A1, ALDH3A2, ALDH3B1, ALDH3B2, ALDH4A1, ALDH5A1, ALDH6A1, ALDH7A1, ALDH8A1, ALDH9A1, ALDOA, ALDOC, ALG1, ALG10, ALG10B, ALG11, ALG12, ALG13, ALG14, ALG2, ALG3, ALG5, ALG6, ALG8, ALG9,
ALK, ALKBH1, ALKBH2, ALKBH3, ALKBH4, ALKBH5, ALKBH6, ALKBH7, ALKBH8, ALLC, ALMS1, ALOX12, ALOX12B, ALOX15, ALOX5, ALOXE3, ALPK2, ALPL, ALS2, ALX3, ALYREF, AMACR, AMBRA1, AMD1, AMDHD1,
AMDHD2, AMER1, AMER3, AMFR, AMHR2, AMIGO1, AMIGO2, AMIGO3, AMMECR1, AMMECR1L, AMN, AMN1, AMOT, AMOTL1, AMOTL2, AMPD2, AMPD3, AMT, AMZ2, ANAPC1, ANAPC10, ANAPC11, ANAPC13, ANAPC15, ANAPC16,
ANAPC2, ANAPC4, ANAPC5, ANAPC7, ANG, ANGEL1, ANGEL2, ANGPTL2, ANGPTL4, ANGPTL6, ANGPTL8, ANK1, ANK2, ANK3, ANKAR, ANKEF1, ANKFY1, ANKHD1, ANKHD1-EIF4EBP3, ANKIB1, ANKLE1, ANKLE2, ANKMY1, ANKMY2, ANKRA2,
ANKRD1, ANKRD10, ANKRD11, ANKRD12, ANKRD13A, ANKRD13B, ANKRD13C, ANKRD13C-DT, ANKRD13D, ANKRD16, ANKRD17, ANKRD18A, ANKRD18B, ANKRD2, ANKRD20A3P, ANKRD20A4P, ANKRD20A8P, ANKRD22, ANKRD23, ANKRD24, ANKRD26, ANKRD27, ANKRD28, ANKRD29, ANKRD31,
ANKRD33, ANKRD33B, ANKRD34A, ANKRD36, ANKRD37, ANKRD39, ANKRD40, ANKRD40CL, ANKRD42, ANKRD44, ANKRD46, ANKRD49, ANKRD50, ANKRD52, ANKRD53, ANKRD54, ANKRD55, ANKRD6, ANKRD61, ANKRD62, ANKRD63, ANKRD65, ANKRD7, ANKRD9, ANKS1A,
ANKS1B, ANKS3, ANKS6, ANKZF1, ANLN, ANO10, ANO5, ANO6, ANO7, ANO8, ANO9, ANP32A, ANP32B, ANP32E, ANPEP, ANTKMT, ANTXR1, ANTXR2, ANXA11, ANXA2, ANXA2R, ANXA4, ANXA5, ANXA6, ANXA7,
ANXA9, AOPEP, AOX1, AP1AR, AP1B1, AP1G1, AP1G2, AP1M1, AP1M2, AP1S1, AP1S2, AP1S3, AP2A1, AP2A2, AP2B1, AP2M1, AP2S1, AP3B1, AP3B2, AP3D1, AP3M1, AP3M2, AP3S1, AP3S2, AP4B1,
AP4E1, AP4M1, AP4S1, AP5M1, AP5S1, AP5Z1, APAF1, APBA1, APBA2, APBA3, APBB1, APBB1IP, APBB2, APBB3, APC, APC2, APCDD1, APEH, APEX1, APEX2, APH1A, APH1B, API5, APIP, APLF,
APLN, APLP1, APLP2, APMAP, APOA2, APOA5, APOBEC3B, APOBEC3C, APOBEC3D, APOBEC3G, APOBR, APOC1, APOC2, APOC3, APOE, APOL1, APOL2, APOL3, APOL4, APOL6, APOLD1, APOM, APOOL, APP, APPBP2,
APPL2, APRT, APTX, AQP10, AQP11, AQP3, AQP5, AQP6, AQP7, AQR, AR, ARAF, ARAP1, ARAP3, ARB2A, ARC, ARCN1, AREG, AREL1, ARF1, ARF3, ARF4, ARF5, ARF6, ARFGAP1,
ARFGAP2, ARFGAP3, ARFGEF1, ARFGEF2, ARFIP1, ARFIP2, ARFRP1, ARG2, ARGLU1, ARHGAP1, ARHGAP10, ARHGAP11A, ARHGAP12, ARHGAP15, ARHGAP17, ARHGAP18, ARHGAP19, ARHGAP21, ARHGAP22, ARHGAP23, ARHGAP24, ARHGAP25, ARHGAP26, ARHGAP27, ARHGAP28,
ARHGAP30, ARHGAP32, ARHGAP33, ARHGAP39, ARHGAP4, ARHGAP40, ARHGAP44, ARHGAP45, ARHGAP5, ARHGAP6, ARHGAP9, ARHGDIA, ARHGDIB, ARHGDIG, ARHGEF1, ARHGEF10, ARHGEF11, ARHGEF12, ARHGEF15, ARHGEF16, ARHGEF17, ARHGEF18, ARHGEF19, ARHGEF2, ARHGEF25,
ARHGEF26, ARHGEF28, ARHGEF3, ARHGEF33, ARHGEF37, ARHGEF39, ARHGEF4, ARHGEF6, ARHGEF7, ARHGEF9, ARID1A, ARID1B, ARID2, ARID3A, ARID3B, ARID4A, ARID4B, ARID5A, ARIH1, ARIH2, ARIH2OS, ARK2C, ARK2N, ARL1, ARL10,
ARL13B, ARL14EP, ARL14EPL, ARL15, ARL16, ARL17A, ARL2, ARL2-SNX15, ARL2BP, ARL3, ARL4A, ARL4D, ARL5A, ARL5B, ARL6, ARL6IP1, ARL6IP4, ARL6IP5, ARL6IP6, ARL8A, ARL8B, ARL9, ARLN, ARMC1, ARMC10,
ARMC12, ARMC2, ARMC3, ARMC5, ARMC6, ARMC7, ARMC8, ARMC9, ARMCX1, ARMCX2, ARMCX3, ARMCX4, ARMCX5, ARMCX6, ARMH1, ARMH3, ARMH4, ARNT, ARPC1A, ARPC1B, ARPC2, ARPC3, ARPC4, ARPC4-TTLL3, ARPC5,
ARPC5L, ARPP19, ARRB2, ARRDC1, ARRDC2, ARRDC3, ARRDC4, ARSA, ARSB, ARSG, ARSK, ART4, ART5, ARTN, ARV1, ARVCF, ARX, ASAH1, ASAH2B, ASAP1, ASAP2, ASAP3, ASB1, ASB13, ASB2,
ASB3, ASB4, ASB5, ASB6, ASB7, ASB8, ASCC1, ASCC2, ASCC3, ASCL2, ASDURF, ASF1A, ASF1B, ASGR1, ASH1L, ASH2L, ASIC1, ASIC3, ASIC4, ASL, ASMTL, ASNS, ASNSD1, ASPG, ASPH,
ASPHD1, ASPHD2, ASPM, ASPNAT, ASPSCR1, ASRGL1, ASS1, ASTE1, ASTL, ASTN2, ASXL1, ASXL2, ATAD1, ATAD2, ATAD2B, ATAD3A, ATAD3B, ATAD3C, ATAD5, ATAT1, ATE1, ATF1, ATF2, ATF3, ATF4,
ATF5, ATF6, ATF6B, ATF7, ATF7-NPFF, ATF7IP, ATF7IP2, ATG10, ATG101, ATG12, ATG13, ATG14, ATG16L1, ATG16L2, ATG2A, ATG3, ATG4A, ATG4B, ATG4C, ATG4D, ATG5, ATG7, ATG9A, ATG9B, ATIC,
ATL1, ATL2, ATL3, ATM, ATMIN, ATN1, ATOH1, ATOH8, ATOSA, ATOSB, ATOX1, ATP10B, ATP10D, ATP11A, ATP11B, ATP11C, ATP13A1, ATP13A2, ATP13A3, ATP13A4, ATP1A1, ATP1A4, ATP1B1, ATP1B2, ATP1B3,
ATP23, ATP2A1, ATP2A2, ATP2A3, ATP2B1, ATP2B4, ATP2C1, ATP2C2, ATP5F1A, ATP5F1B, ATP5F1C, ATP5F1D, ATP5F1E, ATP5IF1, ATP5MC1, ATP5MC2, ATP5MC3, ATP5ME, ATP5MF, ATP5MF-PTCD1, ATP5MG, ATP5MJ, ATP5MK, ATP5PB, ATP5PD,
ATP5PF, ATP5PO, ATP6AP1, ATP6AP1L, ATP6AP2, ATP6V0A1, ATP6V0A2, ATP6V0A4, ATP6V0B, ATP6V0C, ATP6V0D1, ATP6V0E1, ATP6V0E2, ATP6V1A, ATP6V1B2, ATP6V1C1, ATP6V1D, ATP6V1E1, ATP6V1E2, ATP6V1F, ATP6V1G1, ATP6V1G2, ATP6V1G2-DDX39B, ATP6V1H, ATP7A,
ATP7B, ATP8A1, ATP8A2, ATP8B1, ATP8B2, ATP8B3, ATP8B4, ATP9B, ATPAF1, ATPAF2, ATPSCKMT, ATR, ATRAID, ATRIP, ATRN, ATRX, ATXN1, ATXN10, ATXN1L, ATXN2, ATXN2L, ATXN3, ATXN7, ATXN7L1, ATXN7L2,
ATXN7L3, ATXN7L3B, AUH, AUNIP, AUP1, AURKA, AURKAIP1, AURKB, AUTS2, AVEN, AVL9, AVP, AVPI1, AVPR1A, AVPR1B, AVPR2, AXDND1, AXIN1, AXL, AZGP1, AZI2, AZIN1, AZIN2, B2M, B3GALNT1,
B3GALNT2, B3GALT2, B3GALT6, B3GAT1, B3GAT3, B3GLCT, B3GNT2, B3GNT3, B3GNT4, B3GNT5, B3GNT8, B3GNT9, B4GALNT2, B4GALNT3, B4GALT1, B4GALT2, B4GALT3, B4GALT4, B4GALT5, B4GALT6, B4GALT7, B4GAT1, B9D1, B9D2, BABAM1,
BABAM2, BACE1, BACE2, BACH1, BACH2, BAD, BAG1, BAG2, BAG3, BAG4, BAG5, BAG6, BAHCC1, BAHD1, BAIAP2, BAIAP2L1, BAIAP2L2, BAIAP3, BAK1, BAMBI, BANF1, BANK1, BANP, BAP1, BAP18,
BARD1, BARHL1, BASP1, BATF, BATF2, BATF3, BAX, BAZ1A, BAZ1B, BAZ2A, BAZ2B, BBC3, BBIP1, BBLN, BBOF1, BBS1, BBS10, BBS12, BBS2, BBS4, BBS7, BBS9, BBX, BCAM, BCAN,
BCAP29, BCAP31, BCAR1, BCAR3, BCAS2, BCAS3, BCAS4, BCAT1, BCAT2, BCCIP, BCDIN3D, BCKDHA, BCKDHB, BCKDK, BCL10, BCL11A, BCL11B, BCL2, BCL2A1, BCL2L1, BCL2L11, BCL2L12, BCL2L13, BCL2L2, BCL3,
BCL6, BCL6B, BCL7A, BCL7B, BCL7C, BCL9, BCL9L, BCLAF1, BCOR, BCORL1, BCR, BCS1L, BDH1, BDH2, BDKRB1, BDNF, BDP1, BECN1, BEGAIN, BEND3, BEND5, BEND6, BEND7, BEST1, BEST3,
BEST4, BET1, BET1L, BEX1, BEX2, BEX3, BEX4, BFAR, BFSP1, BFSP2, BHLHE40, BHLHE41, BICC1, BICD1, BICD2, BICDL1, BICRA, BICRAL, BID, BIK, BIN1, BIN2, BIN3, BIRC2, BIRC3,
BIRC5, BIRC6, BIRC7, BIVM, BIVM-ERCC5, BKGD, BLCAP, BLK, BLM, BLMH, BLNK, BLOC1S1, BLOC1S2, BLOC1S3, BLOC1S4, BLOC1S5, BLOC1S5-TXNDC5, BLOC1S6, BLTP1, BLTP2, BLTP3A, BLTP3B, BLVRA, BLVRB, BLZF1,
BMAL1, BMAL2, BMERB1, BMF, BMI1, BMP1, BMP2K, BMP4, BMP6, BMP7, BMP8A, BMP8B, BMPR1A, BMPR1B, BMPR2, BMS1, BNC1, BNC2, BNIP1, BNIP2, BNIP3, BNIP3L, BOD1, BOD1L1, BOLA1,
BOLA3, BOLL, BOP1, BORA, BORCS5, BORCS6, BORCS7, BORCS7-ASMT, BORCS8, BPGM, BPHL, BPIFA2, BPIFB1, BPIFB2, BPIFB4, BPNT1, BPNT2, BPTF, BRAF, BRAP, BRAT1, BRCA1, BRCA2, BRCC3, BRD1,
BRD10, BRD2, BRD3, BRD3OS, BRD4, BRD7, BRD8, BRD9, BRDT, BRF1, BRF2, BRI3, BRI3BP, BRICD5, BRINP2, BRIP1, BRIX1, BRK1, BRME1, BRMS1, BRMS1L, BROX, BRPF1, BRPF3, BRSK1,
BRSK2, BRWD1, BRWD3, BSCL2, BSDC1, BSG, BSN, BST1, BST2, BTAF1, BTBD1, BTBD10, BTBD16, BTBD19, BTBD2, BTBD3, BTBD6, BTBD7, BTBD9, BTC, BTD, BTF3, BTF3L4, BTG1, BTG2,
BTG3, BTG4, BTK, BTN2A1, BTN2A2, BTN3A1, BTN3A2, BTN3A3, BTRC, BUB1, BUB1B, BUB3, BUD13, BUD23, BUD31, BYSL, BZW1, BZW2, C10orf143, C10orf53, C10orf55, C10orf90, C11orf21, C11orf24, C11orf52,
C11orf68, C11orf71, C11orf91, C11orf98, C12orf43, C12orf57, C12orf60, C12orf76, C14orf119, C14orf132, C14orf93, C15orf40, C15orf61, C15orf62, C16orf46, C16orf86, C16orf95, C17orf100, C17orf107, C17orf113, C17orf58, C17orf67, C17orf75, C18orf21, C18orf32,
C18orf54, C19orf12, C19orf25, C19orf33, C19orf38, C19orf44, C19orf47, C19orf48P, C19orf53, C19orf73, C19orf81, C1D, C1GALT1, C1GALT1C1, C1GALT1C1L, C1orf105, C1orf122, C1orf159, C1orf167, C1orf174, C1orf198, C1orf21, C1orf216, C1orf226, C1orf232,
C1orf35, C1orf50, C1orf52, C1orf53, C1orf54, C1orf56, C1orf74, C1QBP, C1QL3, C1QL4, C1QTNF1, C1QTNF12, C1QTNF2, C1QTNF6, C1QTNF9B, C1R, C1RL, C1S, C2, C20orf141, C20orf202, C20orf203, C20orf96, C21orf58, C22orf23,
C22orf39, C22orf46P, C2CD2, C2CD2L, C2CD3, C2CD4A, C2CD5, C2orf15, C2orf42, C2orf68, C2orf69, C2orf76, C2orf78, C2orf81, C2orf92, C3, C3orf18, C3orf38, C3orf62, C3orf86P, C4BPA, C4orf33, C4orf36, C4orf46, C5AR1,
C5AR2, C5orf15, C5orf22, C5orf24, C5orf34, C5orf47, C5orf63, C5orf67, C6orf120, C6orf136, C6orf141, C6orf15, C6orf47, C6orf52, C6orf58, C6orf62, C6orf89, C7orf25, C7orf57, C8G, C8orf33, C8orf44, C8orf48, C8orf58, C8orf74,
C8orf76, C8orf82, C8orf88, C9, C9orf40, C9orf43, C9orf72, C9orf78, C9orf85, CA1, CA11, CA12, CA13, CA14, CA2, CA5B, CA9, CAAP1, CAB39, CAB39L, CABIN1, CABLES1, CABLES2, CABP1, CACFD1,
CACHD1, CACNA1A, CACNA1B, CACNA1D, CACNA1G, CACNA1H, CACNA1I, CACNA2D4, CACNB1, CACNB3, CACNB4, CACTIN, CACUL1, CACYBP, CAD, CADM1, CADM4, CADPS2, CAGE1, CALB1, CALCA, CALCB, CALCOCO1, CALCOCO2, CALD1,
CALHM1, CALHM6, CALM1, CALM2, CALM3, CALML4, CALR, CALR3, CALU, CALY, CAMK1, CAMK1D, CAMK2A, CAMK2B, CAMK2D, CAMK2G, CAMK2N1, CAMK2N2, CAMKK1, CAMKK2, CAMKMT, CAMKV, CAMLG, CAMSAP1, CAMSAP2,
CAMSAP3, CAMTA1, CAMTA2, CAND1, CAND2, CANT1, CANX, CAP1, CAPG, CAPN1, CAPN10, CAPN11, CAPN12, CAPN14, CAPN15, CAPN2, CAPN5, CAPN7, CAPN8, CAPNS1, CAPRIN1, CAPRIN2, CAPS2, CAPZA1, CAPZA2,
CAPZB, CARD10, CARD14, CARD19, CARD8, CARF, CARHSP1, CARINH, CARM1, CARMIL1, CARMIL2, CARNMT1, CARS1, CARS2, CASC3, CASD1, CASK, CASKIN2, CASP2, CASP3, CASP4, CASP6, CASP7, CASP8, CASP9,
CASR, CASS4, CAST, CASTOR1, CASTOR3P, CASZ1, CAT, CATSPER1, CATSPERB, CATSPERD, CATSPERG, CATSPERQ, CATSPERZ, CAV1, CAV2, CAVIN3, CBARP, CBFA2T2, CBFA2T3, CBFB, CBL, CBLB, CBLC, CBLL1, CBLN1,
CBLN2, CBLN3, CBR1, CBR4, CBS, CBX1, CBX2, CBX3, CBX4, CBX5, CBX6, CBX7, CBX8, CBY1, CC2D1A, CC2D1B, CC2D2A, CC2D2B, CCAR1, CCAR2, CCBE1, CCDC102A, CCDC102B, CCDC106, CCDC107,
CCDC110, CCDC112, CCDC117, CCDC12, CCDC120, CCDC121, CCDC122, CCDC124, CCDC125, CCDC126, CCDC127, CCDC13, CCDC134, CCDC136, CCDC137, CCDC138, CCDC14, CCDC142, CCDC144A, CCDC146, CCDC148, CCDC149, CCDC15, CCDC150, CCDC152,
CCDC154, CCDC157, CCDC159, CCDC163, CCDC167, CCDC169, CCDC171, CCDC174, CCDC175, CCDC177, CCDC18, CCDC180, CCDC183, CCDC185, CCDC186, CCDC191, CCDC194, CCDC197, CCDC22, CCDC24, CCDC25, CCDC28A, CCDC28A-AS1, CCDC28B, CCDC3,
CCDC30, CCDC32, CCDC33, CCDC34, CCDC38, CCDC40, CCDC42, CCDC43, CCDC47, CCDC51, CCDC57, CCDC59, CCDC6, CCDC61, CCDC63, CCDC66, CCDC68, CCDC69, CCDC7, CCDC71, CCDC71L, CCDC77, CCDC78, CCDC82, CCDC83,
CCDC85A, CCDC85B, CCDC85C, CCDC86, CCDC87, CCDC88A, CCDC88B, CCDC88C, CCDC9, CCDC90B, CCDC91, CCDC92, CCDC93, CCDC97, CCDC9B, CCER2, CCHCR1, CCK, CCL15, CCL15-CCL14, CCL16, CCL20, CCL25, CCL27, CCL28,
CCL3L1, CCL5, CCM2, CCM2L, CCN1, CCN3, CCN5, CCNA1, CCNA2, CCNB1, CCNB1IP1, CCNB2, CCNB3, CCNC, CCND1, CCND2, CCND3, CCNDBP1, CCNE1, CCNE2, CCNF, CCNG2, CCNH, CCNI, CCNI2,
CCNJ, CCNJL, CCNK, CCNL1, CCNL2, CCNP, CCNT1, CCNT2, CCNY, CCNYL1, CCP110, CCPG1, CCR1, CCR10, CCR2, CCRL2, CCS, CCSAP, CCSER1, CCSER2, CCT2, CCT3, CCT4, CCT5, CCT6A,
CCT6B, CCT7, CCT8, CCZ1B, CD109, CD151, CD164, CD164L2, CD19, CD2, CD22, CD248, CD274, CD28, CD2AP, CD2BP2, CD300A, CD300C, CD300LG, CD302, CD320, CD36, CD37, CD40, CD40LG,
CD44, CD46, CD47, CD55, CD58, CD59, CD63, CD68, CD70, CD72, CD74, CD79A, CD80, CD81, CD82, CD83, CD86, CD8A, CD99, CD99L2, CDADC1, CDAN1, CDC123, CDC14A, CDC14B,
CDC16, CDC20, CDC20B, CDC23, CDC25A, CDC25B, CDC25C, CDC26, CDC27, CDC34, CDC37, CDC37L1, CDC40, CDC42, CDC42BPA, CDC42BPB, CDC42BPG, CDC42EP1, CDC42EP2, CDC42EP3, CDC42EP4, CDC42EP5, CDC42SE1, CDC42SE2, CDC45,
CDC50A, CDC5L, CDC6, CDC7, CDC73, CDCA2, CDCA3, CDCA4, CDCA5, CDCA7, CDCA7L, CDCA8, CDH1, CDH15, CDH16, CDH17, CDH23, CDH24, CDHR1, CDHR2, CDHR3, CDIP1, CDIPT, CDK1, CDK10,
CDK11A, CDK11B, CDK12, CDK13, CDK14, CDK16, CDK17, CDK19, CDK2, CDK20, CDK2AP1, CDK2AP2, CDK3, CDK4, CDK5, CDK5R1, CDK5R2, CDK5RAP1, CDK5RAP2, CDK5RAP3, CDK6, CDK7, CDK8, CDK9, CDKAL1,
CDKL1, CDKL2, CDKL3, CDKL5, CDKN1A, CDKN1B, CDKN1C, CDKN2A, CDKN2AIP, CDKN2B, CDKN2C, CDKN2D, CDNF, CDON, CDPF1, CDR2, CDR2L, CDS2, CDT1, CDV3, CDX1, CDYL, CDYL2, CEACAM1, CEACAM19,
CEACAM3, CEACAM5, CEACAM6, CEBPA, CEBPB, CEBPD, CEBPG, CEBPZ, CEBPZOS, CELA2B, CELF1, CELF2, CELF3, CELF5, CELF6, CELSR1, CELSR2, CELSR3, CEMIP, CEMIP2, CEMP1, CENATAC, CEND1, CENPA, CENPB,
CENPBD1P, CENPC, CENPE, CENPF, CENPH, CENPI, CENPK, CENPL, CENPM, CENPN, CENPO, CENPP, CENPQ, CENPS, CENPS-CORT, CENPT, CENPU, CENPV, CENPW, CENPX, CEP104, CEP112, CEP120, CEP126, CEP128,
CEP131, CEP135, CEP15, CEP152, CEP162, CEP164, CEP170, CEP19, CEP192, CEP20, CEP250, CEP290, CEP295, CEP350, CEP41, CEP43, CEP44, CEP55, CEP57, CEP57L1, CEP63, CEP68, CEP70, CEP72, CEP76,
CEP78, CEP83, CEP85, CEP85L, CEP89, CEP95, CEP97, CEPT1, CERCAM, CERK, CERKL, CERS1, CERS2, CERS5, CERS6, CERT1, CES2, CES3, CES5A, CETN2, CETN3, CFAP100, CFAP119, CFAP126, CFAP144,
CFAP161, CFAP184, CFAP20, CFAP206, CFAP20DC, CFAP210, CFAP251, CFAP263, CFAP276, CFAP298, CFAP298-TCP10L, CFAP299, CFAP36, CFAP410, CFAP418, CFAP43, CFAP46, CFAP52, CFAP53, CFAP54, CFAP57, CFAP58, CFAP61, CFAP65, CFAP68,
CFAP69, CFAP74, CFAP77, CFAP90, CFAP91, CFAP92, CFAP96, CFAP97, CFAP97D1, CFAP97D2, CFAP99, CFB, CFD, CFDP1, CFL1, CFL2, CFLAR, CFTR, CGA, CGB7, CGGBP1, CGN, CGREF1, CGRRF1, CH25H,
CHAC1, CHAC2, CHAF1A, CHAF1B, CHAMP1, CHAT, CHCHD1, CHCHD10, CHCHD2, CHCHD3, CHCHD4, CHCHD5, CHCHD6, CHCHD7, CHCT1, CHD1, CHD1L, CHD2, CHD3, CHD4, CHD6, CHD7, CHD8, CHD9, CHEK1,
CHEK2, CHERP, CHFR, CHGA, CHGB, CHI3L2, CHIC1, CHIC2, CHID1, CHIT1, CHKA, CHKB, CHKB-CPT1B, CHLSN, CHM, CHML, CHMP1A, CHMP1B, CHMP2A, CHMP2B, CHMP3, CHMP4A, CHMP4B, CHMP4C, CHMP5,
CHMP6, CHMP7, CHN1, CHN2, CHORDC1, CHP1, CHPF, CHPF2, CHPT1, CHRAC1, CHRM1, CHRM3, CHRM4, CHRNA2, CHRNA7, CHRNA9, CHRNB1, CHRNE, CHST10, CHST11, CHST12, CHST13, CHST2, CHST7, CHSY1,
CHSY3, CHTF18, CHTF8, CHTOP, CHURC1, CHURC1-FNTB, CIAO1, CIAO2A, CIAO2B, CIAO3, CIAPIN1, CIART, CIB1, CIB2, CIB4, CIBAR1, CIC, CIDEB, CILK1, CILP2, CIMAP1B, CIMAP1C, CIMAP3, CIMIP2C, CIMIP5,
CIMIP6, CINP, CIP2A, CIPC, CIRBP, CIROZ, CIRSR, CISD1, CISD2, CISD3, CISH, CIT, CITED1, CITED2, CITED4, CIZ1, CKAP2, CKAP2L, CKAP5, CKB, CKLF, CKLF-CMTM1, CKM, CKMT2, CKS1B,
CKS2, CLASP1, CLASP2, CLASRP, CLBA1, CLCC1, CLCF1, CLCN1, CLCN2, CLCN3, CLCN4, CLCN5, CLCN6, CLCN7, CLDN1, CLDN12, CLDN14, CLDN15, CLDN16, CLDN19, CLDN22, CLDN3, CLDN4, CLDN6, CLDN7,
CLDND1, CLDND2, CLEC16A, CLEC17A, CLEC2B, CLEC2D, CLEC2L, CLEC3B, CLEC4D, CLGN, CLHC1, CLIC1, CLIC2, CLIC3, CLIC4, CLINT1, CLIP1, CLIP2, CLIP3, CLIP4, CLK1, CLK2, CLK3, CLK4, CLN3,
CLN5, CLN6, CLN8, CLNS1A, CLOCK, CLP1, CLPB, CLPP, CLPSL2, CLPTM1, CLPTM1L, CLPX, CLSPN, CLSTN1, CLSTN3, CLTA, CLTB, CLTC, CLTCL1, CLU, CLUH, CLUL1, CLXN, CLYBL, CMAS,
CMBL, CMC1, CMC2, CMC4, CMIP, CMPK1, CMPK2, CMSS1, CMTM3, CMTM4, CMTM6, CMTM7, CMTM8, CMTR1, CMTR2, CNBD2, CNBP, CNDP1, CNDP2, CNEP1R1, CNGA1, CNGA4, CNGB1, CNIH1, CNIH2,
CNIH3, CNIH4, CNKSR3, CNN2, CNN3, CNNM2, CNNM3, CNNM4, CNOT1, CNOT10, CNOT11, CNOT12, CNOT2, CNOT3, CNOT4, CNOT6, CNOT6L, CNOT7, CNOT8, CNOT9, CNP, CNPPD1, CNPY1, CNPY2, CNPY3,
CNPY4, CNR1, CNRIP1, CNST, CNTD1, CNTFR, CNTLN, CNTN1, CNTN2, CNTNAP1, CNTNAP2, CNTNAP5, CNTRL, CNTROB, COA1, COA3, COA4, COA5, COA6, COA7, COA8, COASY, COBLL1, COCH, COG1,
COG2, COG3, COG4, COG5, COG6, COG7, COG8, COIL, COL12A1, COL15A1, COL16A1, COL17A1, COL19A1, COL1A1, COL1A2, COL20A1, COL22A1, COL23A1, COL27A1, COL4A1, COL4A2, COL5A3, COL6A1, COL6A2, COL7A1,
COL8A2, COL9A2, COL9A3, COLEC11, COLGALT1, COMMD1, COMMD10, COMMD2, COMMD3, COMMD3-BMI1, COMMD4, COMMD5, COMMD6, COMMD7, COMMD8, COMMD9, COMT, COMTD1, COP1, COPA, COPB1, COPB2, COPE, COPG1, COPG2,
COPRS, COPS2, COPS3, COPS4, COPS5, COPS6, COPS7A, COPS7B, COPS8, COPS9, COPZ1, COPZ2, COQ10A, COQ10B, COQ2, COQ3, COQ4, COQ5, COQ6, COQ7, COQ8A, COQ8B, COQ9, CORO1A, CORO1B,
CORO1C, CORO2A, CORO6, CORO7, CORO7-PAM16, COTL1, COX10, COX11, COX14, COX15, COX16, COX17, COX18, COX19, COX20, COX4I1, COX5A, COX5B, COX6A1, COX6A2, COX6B1, COX6B2, COX6C, COX7A2, COX7A2L,
COX7C, COX8A, COXFA4, COXFA4L2, COXFA4L3, CP, CPA4, CPAMD8, CPAP, CPD, CPE, CPEB1, CPEB2, CPEB3, CPEB4, CPED1, CPLANE1, CPLANE2, CPLX1, CPLX3, CPM, CPN2, CPNE1, CPNE2, CPNE3,
CPNE4, CPNE5, CPNE7, CPNE8, CPOX, CPPED1, CPQ, CPS1, CPSF1, CPSF2, CPSF3, CPSF4, CPSF6, CPSF7, CPT1A, CPT1B, CPT2, CPTP, CPVL, CPXM2, CR1, CR1L, CR2, CRABP2, CRACD,
CRACDL, CRACR2A, CRACR2B, CRADD, CRAMP1, CRAT, CRB2, CRB3, CRBN, CRCP, CREB1, CREB3, CREB3L1, CREB3L2, CREB3L3, CREB3L4, CREB5, CREBBP, CREBL2, CREBRF, CREBZF, CREG1, CREG2, CRELD1, CRELD2,
CREM, CRHR1, CRIM1, CRIP1, CRIP2, CRIPAK, CRIPT, CRISPLD1, CRISPLD2, CRK, CRKL, CRLF1, CRLF3, CRLS1, CRMP1, CRNKL1, CRNN, CROCC, CROT, CRTAP, CRTC1, CRTC2, CRTC3, CRX, CRY1,
CRY2, CRYAB, CRYBA2, CRYBG1, CRYBG2, CRYBG3, CRYGD, CRYGN, CRYL1, CRYM, CRYZL1, CS, CSAD, CSAG1, CSDE1, CSE1L, CSF1, CSF1R, CSF2RB, CSF3, CSGALNACT2, CSH2, CSHL1, CSK, CSKMT,
CSMD1, CSMD3, CSNK1A1, CSNK1A1L, CSNK1D, CSNK1E, CSNK1G1, CSNK1G2, CSNK1G3, CSNK2A1, CSNK2A2, CSNK2B, CSPG5, CSPP1, CSRNP1, CSRNP2, CSRNP3, CSRP1, CST3, CST5, CST9, CSTB, CSTF1, CSTF2, CSTF2T,
CSTF3, CSTPP1, CT62, CTBP1, CTBP2, CTBS, CTC1, CTCF, CTDNEP1, CTDP1, CTDSP1, CTDSP2, CTDSPL, CTDSPL2, CTF1, CTH, CTHRC1, CTIF, CTNNA1, CTNNA2, CTNNAL1, CTNNB1, CTNNBIP1, CTNNBL1, CTNND1,
CTNS, CTPS1, CTPS2, CTR9, CTRB1, CTSA, CTSB, CTSC, CTSD, CTSF, CTSH, CTSL, CTSS, CTSV, CTSW, CTSZ, CTTN, CTTNBP2, CTU1, CTU2, CTXN1, CUEDC1, CUEDC2, CUL1, CUL2,
CUL3, CUL4A, CUL4B, CUL5, CUL7, CUL9, CUTA, CUTC, CUX1, CWC15, CWC22, CWC25, CWC27, CWF19L1, CWF19L2, CWH43, CXADR, CXCL12, CXCL16, CXCL2, CXCL3, CXCL5, CXCR2, CXCR4, CXCR6,
CXorf38, CXorf58, CXXC1, CXXC5, CYB561, CYB561A3, CYB561D1, CYB561D2, CYB5A, CYB5B, CYB5D1, CYB5D2, CYB5R1, CYB5R3, CYB5R4, CYB5R5, CYBA, CYBC1, CYBRD1, CYC1, CYCS, CYFIP1, CYGB, CYLD, CYP11A1,
CYP17A1, CYP19A1, CYP1A1, CYP1A2, CYP1B1, CYP20A1, CYP24A1, CYP26A1, CYP26B1, CYP27A1, CYP27C1, CYP2D6, CYP2E1, CYP2R1, CYP2S1, CYP2U1, CYP2W1, CYP39A1, CYP3A43, CYP46A1, CYP4B1, CYP4F11, CYP4F12, CYP4F2, CYP4F3,
CYP4V2, CYP51A1, CYREN, CYRIB, CYSRT1, CYSTM1, CYTH1, CYTH2, CYTH3, CYTH4, CYTIP, CYTL1, CZIB, D2HGDH, DAAM1, DAB1, DAB2, DACH1, DACT1, DACT3, DAD1, DAG1, DAGLA, DAGLB, DALRD3,
DAND5, DAP, DAP3, DAPK1, DAPK2, DAPK3, DARS1, DARS2, DAXX, DAZAP1, DAZAP2, DBF4, DBF4B, DBH, DBI, DBNDD2, DBNL, DBP, DBT, DCAF1, DCAF11, DCAF12, DCAF13, DCAF15, DCAF16,
DCAF17, DCAF4, DCAF5, DCAF6, DCAF7, DCAF8, DCAKD, DCBLD2, DCDC2, DCDC2B, DCK, DCLK2, DCLK3, DCLRE1A, DCLRE1B, DCLRE1C, DCP1A, DCP1B, DCP2, DCPH1, DCSTAMP, DCTD, DCTN1, DCTN2, DCTN3,
DCTN4, DCTN5, DCTN6, DCTPP1, DCUN1D1, DCUN1D2, DCUN1D3, DCUN1D4, DCUN1D5, DCXR, DDA1, DDAH1, DDAH2, DDB1, DDB2, DDC, DDHD1, DDHD2, DDI2, DDIT3, DDIT4, DDN, DDOST, DDR1, DDX1,
DDX10, DDX11, DDX17, DDX18, DDX19A, DDX19B, DDX21, DDX23, DDX24, DDX25, DDX27, DDX28, DDX31, DDX39A, DDX39B, DDX3X, DDX3Y, DDX41, DDX42, DDX46, DDX47, DDX49, DDX5, DDX50, DDX51,
DDX52, DDX54, DDX55, DDX56, DDX59, DDX6, DDX60, DDX60L, DEAF1, DECR1, DECR2, DEDD, DEDD2, DEF6, DEF8, DEFB1, DEGS1, DEK, DELE1, DELEC1, DEMA1, DENND10, DENND11, DENND1A, DENND1B,
DENND1C, DENND2A, DENND2B, DENND2C, DENND2D, DENND3, DENND4A, DENND4B, DENND4C, DENND5A, DENND5B, DENND6A, DENR, DEPDC1, DEPDC1B, DEPDC4, DEPDC5, DEPDC7, DEPP1, DEPTOR, DERA, DERL1, DERL2, DERL3, DERPC,
DES, DESI1, DESI2, DET1, DEXI, DFFA, DFFB, DGAT1, DGAT2, DGCR2, DGCR6, DGCR6L, DGCR8, DGKA, DGKD, DGKE, DGKG, DGKH, DGKI, DGKQ, DGKZ, DGLUCY, DGUOK, DHCR24, DHCR7,
DHDDS, DHDH, DHFR, DHFR2, DHODH, DHPS, DHRS1, DHRS12, DHRS13, DHRS2, DHRS3, DHRS4, DHRS4L2, DHRS7, DHRS7B, DHRS9, DHRSX, DHTKD1, DHX15, DHX16, DHX29, DHX30, DHX32, DHX33, DHX34,
DHX35, DHX36, DHX37, DHX38, DHX40, DHX57, DHX58, DHX8, DHX9, DIABLO, DIAPH1, DIAPH2, DIAPH3, DICER1, DIDO1, DIMT1, DIO1, DIO2, DIP2A, DIP2B, DIP2C, DIPK1B, DIPK2A, DIS3, DIS3L,
DIS3L2, DISC1, DISP2, DISP3, DIXDC1, DKC1, DKK1, DKK3, DKKL1, DLAT, DLC1, DLD, DLEC1, DLEU1, DLG1, DLG2, DLG3, DLG4, DLG5, DLGAP2, DLGAP4, DLGAP5, DLL1, DLL3, DLL4,
DLST, DLX2, DLX4, DMAC2, DMAC2L, DMAP1, DMC1, DMGDH, DMKN, DMPK, DMRT2, DMRTA1, DMTF1, DMTN, DMWD, DMXL1, DMXL2, DNA2, DNAAF1, DNAAF10, DNAAF11, DNAAF19, DNAAF2, DNAAF3, DNAAF4,
DNAAF5, DNAAF6, DNAAF8, DNAAF9, DNAH11, DNAH12, DNAH14, DNAH17, DNAH2, DNAH7, DNAH9, DNAI1, DNAI2, DNAI4, DNAI7, DNAJA1, DNAJA2, DNAJA3, DNAJA4, DNAJB1, DNAJB11, DNAJB12, DNAJB13, DNAJB14, DNAJB2,
DNAJB4, DNAJB5, DNAJB6, DNAJB9, DNAJC1, DNAJC10, DNAJC11, DNAJC12, DNAJC13, DNAJC14, DNAJC16, DNAJC17, DNAJC18, DNAJC19, DNAJC2, DNAJC21, DNAJC24, DNAJC25, DNAJC25-GNG10, DNAJC27, DNAJC28, DNAJC3, DNAJC30, DNAJC4, DNAJC5,
DNAJC6, DNAJC7, DNAJC8, DNAL1, DNAL4, DNALI1, DNASE1, DNASE1L1, DNASE1L3, DNASE2, DNER, DNHD1, DNLZ, DNM1, DNM1L, DNM2, DNMBP, DNMT1, DNMT3A, DNMT3B, DNPEP, DNPH1, DNTTIP1, DNTTIP2, DOC2A,
DOCK1, DOCK10, DOCK11, DOCK3, DOCK4, DOCK5, DOCK6, DOCK7, DOCK8, DOCK9, DOHH, DOK1, DOK2, DOK3, DOK4, DOK5, DOK7, DOLK, DOLPP1, DONSON, DOP1A, DOP1B, DORIP1, DOT1L, DPAGT1,
DPCD, DPEP2, DPF1, DPF2, DPF3, DPH1, DPH2, DPH3, DPH5, DPH6, DPH7, DPM1, DPM2, DPM3, DPP3, DPP4, DPP7, DPP8, DPP9, DPY19L1, DPY19L2, DPY19L3, DPY19L4, DPY30, DPYD,
DPYS, DPYSL2, DPYSL3, DPYSL4, DPYSL5, DQX1, DR1, DRAM1, DRAM2, DRAP1, DRAXIN, DRC1, DRC10, DRC11L, DRC12, DRC2, DRC3, DRC4, DRC5, DRC7, DRC8, DRC9, DRD1, DRD4, DRG1,
DRG2, DROSHA, DSCAML1, DSCC1, DSE, DSEL, DSG2, DSN1, DST, DSTN, DSTYK, DTD1, DTD2, DTL, DTNA, DTNB, DTNBP1, DTWD1, DTWD2, DTX3, DTX3L, DTX4, DTYMK, DUOX1, DUOX2,
DUOXA1, DUS1L, DUS2, DUS3L, DUS4L, DUSP1, DUSP10, DUSP11, DUSP12, DUSP13B, DUSP14, DUSP15, DUSP16, DUSP18, DUSP2, DUSP22, DUSP23, DUSP26, DUSP28, DUSP3, DUSP4, DUSP5, DUSP6, DUSP7, DUSP8,
DUT, DUXB, DVL1, DVL2, DXO, DYDC1, DYDC2, DYM, DYNC1H1, DYNC1I2, DYNC1LI1, DYNC1LI2, DYNC2H1, DYNC2I1, DYNC2I2, DYNC2LI1, DYNLL1, DYNLL2, DYNLRB1, DYNLRB2, DYNLT1, DYNLT2, DYNLT2B, DYNLT3, DYNLT4,
DYRK1A, DYRK1B, DYRK2, DYRK3, DYRK4, DYSF, DZANK1, DZIP1, DZIP1L, DZIP3, E2F1, E2F2, E2F3, E2F4, E2F5, E2F6, E2F7, E2F8, E4F1, EAF1, EAF2, EAPP, EARS2, EBAG9, EBF1,
EBF2, EBF3, EBF4, EBI3, EBNA1BP2, EBP, EBPL, ECD, ECE1, ECE2, ECH1, ECHDC1, ECHDC2, ECHDC3, ECI1, ECI2, ECPAS, ECSIT, ECT2, ECT2L, EDA2R, EDC3, EDC4, EDEM1, EDEM2,
EDEM3, EDF1, EDN1, EDN2, EDRF1, EEA1, EED, EEF1A1, EEF1A2, EEF1AKMT1, EEF1AKMT2, EEF1AKMT3, EEF1AKMT4, EEF1AKMT4-ECE2, EEF1B2, EEF1D, EEF1E1, EEF1E1-BLOC1S5, EEF1G, EEF2, EEF2K, EEF2KMT, EEFSEC, EEIG1, EEIG2
